# increased circulating CCL3 level

Organism: Rattus norvegicus
Source: Rat Genome Database, Mammalian Phenotype annotations

increase in the blood levels of CCL3 protein, a chemokine that is secreted by a variety of hematopoietic and non-hematopoietic cells upon stimulation and plays a key role in recruiting inflammatory cells (macrophages, lymphocytes, eosinophils and basophils) to sites of injury or inflammation via the CCR1 or CCR5 receptor; it helps promote wound healing by recruiting macrophages to sites of tissue injury; acts as a potent osteoclast activator and induces bone resorption; exerts HIV-suppressive activity; and inhibits hematopoietic stem cell proliferation

Genes whose perturbation gives this phenotype (1):
- Gja8 (gap junction protein, alpha 8): PMID:27871290

Identifier: MP:0031251
Synonyms: increased circulating C-C motif chemokine 3 level; increased circulating macrophage inflammatory protein 1-alpha level; increased circulating MIP-1 alpha level; increased circulating MIP-1alpha level; increased circulating MIP1-alpha level; increased circulating MIP1A level
Parent terms: is a increased circulating chemokine level; is a increased CCL3 level; is a abnormal circulating CCL3 level
